Organism: Schizosaccharomyces pombe
Source: PomBase single-locus phenotype annotations

Genes whose perturbation gives this phenotype (1):
- pcf1 (histone H3-H4 chaperone, CAF assembly factor (CAF-1) complex subunit A Pcf1): pcf1delta (deletion, Western blot assay) PMID:24478943

Phenotype: normal histone H4 deacetylation during cellular response to hydroxyurea
A cellular process phenotype observed in the vegetative growth phase of the life cycle in which deacetylation of lysine at position 4 of histone H4 is normal (i.e. indistinguishable from wild type) during a cellular response to hydroxyurea.
Identifier: FYPO:0005340
Synonyms: normal histone H4 deacetylation during cellular response to HU; normal histone H4 deacetylation during cellular response to hydroxyurea during vegetative growth
Parent terms: is a normal histone modification during vegetative growth
